Organism: Mus musculus
Source: RegNetwork

Targets (28):
Psd, Furin, Abcb11, Get3, Celf4, Rbms3, Efna1, Usp12, Dyrk1b, Ppp2r5b, Aup1, Mapt, Zc3h4, Chkb, Mc1r, Kcnh3, Tcap, Fzd9, Hes6, Rbfox2, Prelid1, Stoml1, Mag, Camkv, Homer2,
Kxd1, Mras, Vps37d

Regulator: mmu-miR-18a-3p
